GO term: positive regulation of MHC class I biosynthetic process
Species: Homo sapiens
Database: Gene Ontology annotations
Description: Any process that activates or increases the frequency, rate or extent of the chemical reactions and pathways resulting in the formation of MHC class I.
Identifier: GO:0045345
Synonyms: positive regulation of major histocompatibility complex class I biosynthesis; positive regulation of major histocompatibility complex class I biosynthetic process; positive regulation of MHC class I anabolism; positive regulation of MHC class I biosynthesis; positive regulation of MHC class I formation; positive regulation of MHC class I synthesis
Parent terms: is a positive regulation of macromolecule biosynthetic process; is a regulation of MHC class I biosynthetic process
Regulates: positively regulates MHC class I biosynthetic process
Aspect: biological process
Evidence codes: IBA biological aspect of ancestor; IDA direct assay; TAS traceable author statement

Genes annotated directly (5):
- CIITA (class II major histocompatibility complex transactivator): involved in, IDA PMID:20639463; IBA
- HSPH1 (heat shock protein family H (Hsp110) member 1): involved in, TAS PMID:12952910
- IFNL1 (interferon lambda 1): involved in, IDA PMID:12483210
- NLRC5 (NLR family CARD domain containing 5): involved in, IDA PMID:20639463
- NLRP12 (NLR family pyrin domain containing 12): acts upstream of or within, IDA PMID:12759408 | involved in, IBA
